545 min post first-cleavage Ce
Caenorhabditis elegans, WormBase development annotations

The time period encompassing the 545th minute post first cleavage at 20 Centigrade with respect to Sulston's lineage tree.

Identifier: WBls:0000656
Parent terms: is a occurrent; is a C. elegans life stage occurring during 3-fold embryo; part of 3-fold embryo Ce

Genes expressed at this stage: WBPaper00040986 (56):
alr-1, ama-1, attf-4, C25D7.10, C50F7.5, cdc-5L, ceh-16, ceh-21, ceh-41, ceh-43, ceh-6, cep-1, cnd-1, dhhc-10, die-1, dsl-1, egl-27, egl-5, elt-1, elt-6, eor-1, F21D5.9, fkh-4, gadr-1, ges-1,
glp-1, lin-26, lin-39, lsy-27, mab-5, madf-10, mnm-2, moe-3, myrf-2, nfyb-1, nhr-171, nhr-23, nhr-25, nhr-49, nhr-68, nhr-69, pal-1, pgp-3, pha-4, R144.3, rad-54.L2, rbm-26, saeg-2, sdz-28, sup-37,
swsn-7, tbx-8, tps-2, ttx-3, unc-130, zip-8
